Organism: Homo sapiens
Source: Harmonizome dataset DisGeNET Gene-Disease Associations
Set type: disease
Association: gene-disease associations curated from genetic association studies
Measurement: genetic association by data aggregation from genome-wide association and other genetic association studies

Genes (9):
- RPE65 (retinoid isomerohydrolase RPE65)
- DHCR7 (7-dehydrocholesterol reductase)
- DLX6 (distal-less homeobox 6)
- CKAP4 (cytoskeleton associated protein 4)
- DLX5 (distal-less homeobox 5)
- TP63 (tumor protein p63)
- UVRAG (UV radiation resistance associated)
- TAT (tyrosine aminotransferase)
- COX8A (cytochrome c oxidase subunit 8A)

Gene list: Rapp-Hodgkin Syndrome
An autosomal dominant disease characterized by abnormal development of ectodermal tissues including the skin, hair, nails, teeth and sweat glands and anhidrotic ectodermal dysplasia with cleft lip/palate. (Human Disease Ontology, DOID_0060330)
Link: https://www.disgenet.org/browser/0/1/0/C1785148
